Organism: Mus musculus
Source: MSigDB 2026.2.Mm, Mammalian Phenotype Ontology

Members (17):
App, Arhgap5, Cables1, Draxin, Eml1, Emx2, Hirip3, Itpr3, Itsn1, Kifbp, Nr2e1, Plxna4, Ppm1l, Ppp4c, Shtn1, Svbp, Taok2

Set: MP_DECREASED_ANTERIOR_COMMISSURE_SIZE
reduced size of a round bundle of nerve fibers that crosses the midline of the brain near the anterior limit of the third ventricle
Exact source: MP:0008226
